# PRICKLE4

Organism: Homo sapiens
Source: miEAA, miRTarBase mature

microRNAs (63):
- hsa-miR-106a-5p
- hsa-miR-106b-5p
- hsa-miR-1207-5p
- hsa-miR-129-5p
- hsa-miR-135b-3p
- hsa-miR-15b-3p
- hsa-miR-17-5p
- hsa-miR-1910-3p
- hsa-miR-193b-3p
- hsa-miR-204-5p
- hsa-miR-20a-5p
- hsa-miR-20b-5p
- hsa-miR-211-5p
- hsa-miR-222-3p
- hsa-miR-2682-5p
- hsa-miR-3179
- hsa-miR-3202
- hsa-miR-323a-5p
- hsa-miR-34b-5p
- hsa-miR-3662
- hsa-miR-371b-3p
- hsa-miR-3929
- hsa-miR-4271
- hsa-miR-4427
- hsa-miR-4446-5p
- hsa-miR-4478
- hsa-miR-449c-5p
- hsa-miR-4641
- hsa-miR-4680-3p
- hsa-miR-4687-3p
- hsa-miR-4725-3p
- hsa-miR-4747-5p
- hsa-miR-4755-5p
- hsa-miR-4763-3p
- hsa-miR-5006-3p
- hsa-miR-508-3p
- hsa-miR-516a-3p
- hsa-miR-516b-3p
- hsa-miR-5187-3p
- hsa-miR-5196-5p
- hsa-miR-519d-3p
- hsa-miR-526b-3p
- hsa-miR-548az-5p
- hsa-miR-548t-5p
- hsa-miR-5587-5p
- hsa-miR-581
- hsa-miR-6079
- hsa-miR-615-3p
- hsa-miR-623
- hsa-miR-6511a-5p
- hsa-miR-6780b-5p
- hsa-miR-6783-5p
- hsa-miR-6806-5p
- hsa-miR-6808-5p
- hsa-miR-6832-3p
- hsa-miR-6879-5p
- hsa-miR-6893-5p
- hsa-miR-7162-5p
- hsa-miR-7850-5p
- hsa-miR-876-3p
- hsa-miR-93-5p
- hsa-miR-940
- hsa-miR-9500
